Structure: adult Malpighian tubule bar-shaped cell
Species: Drosophila melanogaster
Database: Alliance of Genome Resources curated wild-type expression
Description: Adult type II cell with a bar-shaped morphology. These cells are found in the initial and transitional segments of the Malpighian tubules (Denholm et al., 2013).
Identifier: FBbt:00047103
Synonyms: adult Malpighian tubule bar-shaped Type II cell
Parent terms: is a adult Malpighian tubule Type II cell

Genes expressed here (1):
- tsh (teashirt): (adult stage, in situ reporter) PMID:9264456
